abnormal vertebral body morphology
Mus musculus, Mouse Genome Informatics, Mammalian Phenotype annotations of single-gene genotypes

any structural anomaly of the main cylindrical portion of the vertebra ventral to the vertebral canal

Identifier: MP:0000141
Parent terms: is a abnormal vertebrae morphology
Child terms with annotated genes: fusion of vertebral bodies (14); absent vertebral body (6); enlarged vertebral body (4); small vertebral body (19); elongated vertebral body (2); abnormal vertebral body development (10); platyspondylia (5)

Genes whose perturbation gives this phenotype (43):
- Acan (aggrecan): Acan<cmd>/Acan<+> PMID:9192671
- Acp2 (acid phosphatase 2, lysosomal): Acp2<tm1Psa>/Acp2<tm1Psa> PMID:9228031
- Arhgap1 (Rho GTPase activating protein 1): Arhgap1<tm1Yizh>/Arhgap1<tm1Yizh> PMID:17227869
- B9d2 (B9 protein domain 2): B9d2<tm1a(EUCOMM)Wtsi>/B9d2<tm1a(EUCOMM)Wtsi>
- Brd2 (bromodomain containing 2): Brd2<em1(IMPC)Wtsi>/Brd2<em1(IMPC)Wtsi>
- Chtop (chromatin target of PRMT1): Chtop<tm1a(EUCOMM)Wtsi>/Chtop<tm1a(EUCOMM)Wtsi>
- Col1a1 (collagen, type I, alpha 1): Col1a1<tm1.1Jcm>/Col1a1<+> PMID:10608859
- Col2a1 (collagen, type II, alpha 1): Col2a1<tm1Prc>/Col2a1<tm1Prc> PMID:11680679
- Eif2ak3 (eukaryotic translation initiation factor 2 alpha kinase 3): Eif2ak3<tm1Drc>/Eif2ak3<tm1Drc> PMID:11997520
- Etl4 (enhancer trap locus 4): Etl4<Gt(pU8)80211Imeg>/Etl4<Gt(pU8)80211Imeg> PMID:16204209
- Fgfr3 (fibroblast growth factor receptor 3): Fgfr3<tm3.1Llm>/Fgfr3<+> PMID:37345656
- Foxc2 (forkhead box C2): Foxc2<tm1Miu>/Foxc2<tm1Miu> PMID:10364424; Foxc2<tm1Blh>/Foxc2<tm1Blh> PMID:9106663
- Fzd9 (frizzled class receptor 9): Fzd9<tm1Uta>/Fzd9<tm1Uta> PMID:21402791
- Gas1 (growth arrest specific 1): Gas1<tm2Fan>/Gas1<tm2Fan> PMID:17504941
- Gas2l2 (growth arrest-specific 2 like 2): Gas2l2<tm1a(KOMP)Wtsi>/Gas2l2<tm1a(KOMP)Wtsi>
- Gli2 (GLI-Kruppel family member GLI2): Gli2<tm1Alj>/Gli2<tm1Alj> PMID:9006072
- Gulo (gulonolactone (L-) oxidase): Gulo<sfx>/Gulo<sfx> PMID:11062347
- Hes7 (hes family bHLH transcription factor 7): Hes7<tm1Kag>/Hes7<tm1Kag> PMID:11641270
- Hspg2 (perlecan (heparan sulfate proteoglycan 2)): Hspg2<tm1Nid>/Hspg2<tm1Nid> PMID:10545953
- Hvf: Hvf/Hvf<+> PMID:30283900
- Idh2 (isocitrate dehydrogenase 2 (NADP+), mitochondrial): Idh2<tm1Jwpk>/Idh2<tm1Jwpk> PMID:29527922
- kkt (kyphoscoliosis kinked tail): kkt/kkt PMID:10656775
- Loxl3 (lysyl oxidase-like 3): Loxl3<tm1.1Jgao>/Loxl3<tm1.1Jgao> PMID:26307084
- Ltap1 (lipid transport auxiliary protein 1): 4933434E20Rik<tm1a(EUCOMM)Wtsi>/4933434E20Rik<tm1a(EUCOMM)Wtsi>
- Mdfi (MyoD family inhibitor): Mdfi<tm1Krt>/Mdfi<tm1Krt> PMID:9799236
- Morc2a (microrchidia 2A): Morc2a<em1(IMPC)Wtsi>/Morc2a<em1(IMPC)Wtsi>
- Nfix (nuclear factor I/X): Nfix<tm1Aes>/Nfix<tm1Aes> PMID:17353270
- Nkx3-2 (NK3 homeobox 2): Nkx3-2<tm1.1Tlu>/Nkx3-2<tm1.1Tlu> PMID:10572046; Nkx3-2<tm1Tno>/Nkx3-2<tm1Tno> PMID:10886375; Nkx3-2<tm1Tlu>/Nkx3-2<tm1Tlu> PMID:10572046
- Notch2 (notch 2): Notch2<tm1.1Hhtg>/Notch2<tm1.1Hhtg> PMID:28856714
- Pax1 (paired box 1): Pax1<tm2Neu>/Pax1<tm2Neu> PMID:10364424; Pax1<tm1Neu>/Pax1<tm1Neu> PMID:9671740; Pax1<Un-s>/Pax1<Un-s> PMID:9671740
- Plxnd1 (plexin D1): Plxnd1<tm1Joe>/Plxnd1<tm1Joe> PMID:18992737
- Psen1 (presenilin 1): Psen1<tm1Hko>/Psen1<tm1Hko> PMID:11262239; Psen1<tm1Shs>/Psen1<tm1Shs> PMID:11262239; Psen1<tm2Psgh>/Psen1<tm2Psgh> PMID:11804702
- Psph (phosphoserine phosphatase): Psph<tm1a(EUCOMM)Hmgu>/Psph<tm1a(EUCOMM)Hmgu>
- Pthlh (parathyroid hormone-like peptide): Pthlh<tm1Hmk>/Pthlh<tm1Hmk> PMID:8314082
- Rf (rib fusion): Rf/Rf<+>
- Rpgrip1l (Rpgrip1-like): Rpgrip1l<tm1a(EUCOMM)Wtsi>/Rpgrip1l<tm1a(EUCOMM)Wtsi>
- Sh3pxd2a (SH3 and PX domains 2A): Sh3pxd2a<tm1b(EUCOMM)Wtsi>/Sh3pxd2a<tm1b(EUCOMM)Wtsi>
- Sp3 (trans-acting transcription factor 3): Sp3<tm1Sus>/Sp3<tm1Sus> PMID:11472836
- Ssbp3 (single-stranded DNA binding protein 3): Ssbp3<Tg(SOD1)1Hssk>/Ssbp3<Tg(SOD1)1Hssk> PMID:15857913
- T (brachyury, T-box transcription factor T): T<Wis>/T<+> PMID:8293872
- Traf4 (TNF receptor associated factor 4): Traf4<tm1Mrio>/Traf4<tm1Mrio> PMID:11943846
- Uncx (UNC homeobox): Uncx<tm1Akis>/Uncx<tm1Akis> PMID:10804169
- Vangl2 (VANGL planar cell polarity 2): Vangl2<Lp>/Vangl2<Lp> PMID:13435227

Further genes annotated to more specific terms (28):
am, Bmp7, Bmper, Cacna2d2, Cep57, Cert1, Chrd, Clec3b, Enpp1, Foxc1, Hapln1, Hgs, Lasp1, Lfng, Mir140, Mycn, Noto, Npr3, Nrarp, Pth, Ror2, sc, Slc35d1, Smg9, Spry2,
Tbx1, Tbx6, Tmem53
